Organism: Homo sapiens
Source: Human Phenotype Ontology gene annotations

Genes with this phenotype in their diseases (1):
- BANF1 (barrier to autointegration nuclear assembly factor 1): Nestor-Guillermo progeria syndrome (OMIM:614008, 4/4)

Phenotype: Mandibular osteolysis
Osteolysis (destruction of bone through bone resorption with removal or loss of calcium) localized to the mandible.
Identifier: HP:0034046
Parent terms: is a Abnormal mandible morphology; is a Osteolysis
